# anaphase-promoting complex binding

Organism: Xenopus laevis
Source: Gene Ontology annotations
Aspect: molecular function
Evidence codes: IEA electronic annotation

Binding to an anaphase-promoting complex. A ubiquitin ligase complex that degrades mitotic cyclins and anaphase inhibitory protein, thereby triggering sister chromatid separation and exit from mitosis.

Genes annotated directly: enables, IEA (4):
cdc20.L, cdc20.S, cdc20b.L, fzr1.L

Identifier: GO:0010997
Synonyms: APC binding
Parent terms: is a protein-containing complex binding
